Organism: Homo sapiens
Source: Harmonizome
Disease- or phenotype-causing gene mutations for heritable human diseases or phenotypes curated from biomedical publications

ACAN (spondyloepimetaphyseal dysplasia, aggrecan type)
YEATS2 (epilepsy, familial adult myoclonic, 4)
SLC26A2 (de la chapelle dysplasia; Atelosteogenesis II is a lethal perinatal bone dysplasia characterized by limb shortening, normal sized skull with cleft palate, hitchhiker thumbs, distinctive facial dysmorphism and radiographic skeletal features, caused by mutations in the diastrophic dysplasia sulfate transporter gene. (Orphanet Rare Disease Ontology, Orphanet_56304))
CA2 (osteopetrosis, autosomal recessive 3, with renal tubular acidosis)
BRCA2 ({breast cancer, male, susceptibility to})
FECH (protoporphyria, erythropoietic, autosomal recessive)
LINS1 (mental retardation, autosomal recessive 27)
PSEN2 (cardiomyopathy, dilated, 1v)
RNF135 (macrocephaly, macrosomia, facial dysmorphism syndrome)
PSAP (gaucher disease, atypical)
TSHQTL1 ([thyroid-stimulating hormone level qtl 1])
CDK5RAP2 (microcephaly 3, primary, autosomal recessive)
WWOX (spinocrebellar ataxia, autosomal recessive 12)
PSORS5 ({psoriasis susceptibility 5})
UNG (immunodeficiency with hyper igm, type 5)
KCNE2 (long qt syndrome 6)
APOE ({?macular degeneration, age-related})
SYNJ1 (parkinson disease 20, early-onset)
ITGA2 (?glycoprotein ia deficiency)
APOL1 ({end-stage renal disease, nondiabetic, susceptibility to})
FEB10 (febrile seizures, familial, 10)
DLEC1 (esophageal cancer; A gastrointestinal system cancer that is located_in the esophagus. (Human Disease Ontology, DOID_5041))
C1R (c1r/c1s deficiency, combined)
HSPG2 (dyssegmental dysplasia, silverman-handmaker type)
SI (sucrase-isomaltase deficiency, congenital)
FBN2 (macular degeneration, early-onset)
XECD (corneal dystrophy, endothelial, x-linked)
CRCS7 ({colorectal cancer, susceptibility to, 7})
WRAP53 (dyskeratosis congenita, autosomal recessive 3)
ITM2B (dementia, familial danish)

Collection: OMIM Gene-Disease Associations
